Organism: Mus musculus
Source: Gene Ontology annotations
Aspect: molecular function
Further genes annotated only to more specific terms: 540
Evidence codes: IBA biological aspect of ancestor; IDA direct assay; IEA electronic annotation; IMP mutant phenotype; ISO sequence orthology; ISS sequence or structural similarity; TAS traceable author statement

Genes annotated directly (13):
- Selenow (selenoprotein W): enables, TAS PMID:12062442
- Cyp1a1 (cytochrome P450, family 1, subfamily a, polypeptide 1): contributes to, ISO; IEA | enables, ISO; IEA
- Kdm1a (lysine (K)-specific demethylase 1A): enables, IEA; ISS; ISO
- Ero1a: enables, IDA PMID:15601821; ISO
- Scd1 (stearoyl-Coenzyme A desaturase 1): enables, ISO; IEA
- Adi1 (acireductone dioxygenase 1): enables, IEA; ISS; ISO
- Xdh (xanthine dehydrogenase): enables, IDA PMID:17597094; IEA
- Por: enables, IMP PMID:11742006; IEA
- Oxr1 (oxidation resistance 1): enables, IDA PMID:22028674
- Miox (myo-inositol oxygenase): enables, TAS PMID:10944187; IEA
- Mmachc (methylmalonic aciduria cblC type, with homocystinuria): enables, ISS; IEA; ISO; ISO PMID:19801555; 1 more
- Adh7 (alcohol dehydrogenase 7 (class IV), mu or sigma polypeptide): enables, TAS PMID:12027900; IEA
- Sod2 (superoxide dismutase 2, mitochondrial): enables, IMP PMID:15205258

Genes annotated directly: enables, IEA (151):
Aldh3b1, Cybrd1, Adh6b, Akr1c6, Oxnad1, Nos3, Akr1b1, Aldh1a7, Dct, Sdhb, Duox1, Prdx6, Adh1, Akr1b10, mt-Cytb, Akr1cl, Smox, Cyb5r1, Aldh6a1, Akr1c13, Aldh16a1, Aldh18a1, Hephl1, Fasn, Vat1l,
Fads6, Prdx3, Rtn4ip1, Aldh3b2, Ldhc, Aldh3a2, Dld, Lao1, Adh5, Cyb5r4, Aldh1l1, Nox3, Rrm2, Akr1c12, Akr1b8, Fads3, Prdx5, Aldh1b1, mt-Co2, Hibadh, Cryz, Txnrd1, Cyb5r3, Cryzl1, F8,
Gstk1, Cyb561a3, Hadha, Aldh1a3, Duox2, Fads2, Aldh3a1, Mtrr, Akr1b7, Akr1c19, Akr1c18, Akr1a1, Aifm2, Mdh1, Gmpr2, Gmpr, Cryl1, Mecr, Tmlhe, Ndufs1, Nnt, Hao2, Hao1, Aldh9a1, Hadh,
Dpyd, Cyb5r2, Aifm3, Cyb561d2, Ptgr1, Heph, Bbox1, Kdm4b, Aldh1l2, Akr1c20, Mdh2, Gfus, Akr1c21, Rrm2b, Aldh2, Fdxr, Aldh1a1, Tyr, Sdha, Vat1, Nos1, Cyb561, Aspdh, Fads2b, Aox2,
Gsr, Aldh8a1, Akr1c14, 4930438A08Rik, Prdx1, Paox, Ldha, Acox2, Il4i1, Aldh1a2, Adh6a, Sord, Adhfe1, Prdx4, Aldh5a1, Prdx6b, Nox4, Aldh4a1, Pipox, Pyroxd1, Ldhb, Ndufv2, Pyroxd2, Aox3, Sqor,
Aldh3b3, Ldhal6b, Aox4, Uevld, Prdx2, Nos2, Nox1, Cybb, Adh4, Aifm1, Impdh2, Ehhadh, Impdh1, Maob, Txnrd3, Tyrp1, Maoa, Ppox, Glud1, Txnrd2, Suox, Gulo, Akr1d1, Aox1, Aldh7a1,
Ptgr3

Genes annotated directly: enables, ISO (29):
Cyp3a11, Cyp3a13, Snca, Cyp2a22, Scd4, Cyp2d26, Cyp3a44, Cyp3a59, Cyp2d22, Cyp2d9, Cyp2d40, Cyp2c39, Cyp2c37, Scd3, Cyp2b10, Cyp1b1, Cyp3a16, Cyp2d12, Etfa, Cyp2c38, Scd2, Cyp2d11, Cyp2d34, Cyp3a25, Cyp2a12,
Cyp2c50, Cyp2c29, Cyp3a41a, Cyp2d10

Genes annotated directly: enables, IEA; ISO (5):
Akr1e1 Cyp1a2 Cyp2e1 Fads1 Nqo2

Genes annotated directly: enables, IBA (10):
- Coq6 (coenzyme Q6 monooxygenase)
- Cyb561d1 (cytochrome b-561 domain containing 1)
- Cygb (cytoglobin)
- Cyp51 (cytochrome P450, family 51)
- Dhrs13 (dehydrogenase/reductase 13)
- Heatr4 (HEAT repeat containing 4)
- Hsd17b12 (hydroxysteroid (17-beta) dehydrogenase 12)
- Selenof (selenoprotein F)
- Selenom (selenoprotein M)
- Uqcrfs1 (ubiquinol-cytochrome c reductase, Rieske iron-sulfur polypeptide 1)

Genes annotated directly: enables, ISS; IEA; ISO (5):
- Apex1 (apurinic/apyrimidinic endonuclease 1)
- Etfdh (electron transferring flavoprotein, dehydrogenase)
- Gsto1 (glutathione S-transferase omega 1)
- Gsto2 (glutathione S-transferase omega 2)
- Mical2 (microtubule associated monooxygenase, calponin and LIM domain containing 2)

Genes annotated directly: enables, IEA; IBA (6):
- Cp (ceruloplasmin)
- Cryzl2 (crystallin zeta like 2)
- Cyb5rl (cytochrome b5 reductase-like)
- Iyd (iodotyrosine deiodinase)
- Kdm1b (lysine (K)-specific demethylase 1B)
- Ndor1

GO term: oxidoreductase activity
Catalysis of an oxidation-reduction (redox) reaction, a reversible chemical reaction in which the oxidation state of an atom or atoms within a molecule is altered. One substrate acts as a hydrogen or electron donor and becomes oxidized, while the other acts as hydrogen or electron acceptor and becomes reduced.
Identifier: GO:0016491
Synonyms: redox activity
Parent terms: is a catalytic activity
Child terms with annotated genes: monooxygenase activity (159); steroid dehydrogenase activity (53); oxidoreductase activity, acting on CH-OH group of donors (155); oxidoreductase activity, acting on the CH-CH group of donors (70); oxidoreductase activity, acting on the CH-NH2 group of donors (23); oxidoreductase activity, acting on the CH-NH group of donors (27); oxidoreductase activity, acting on NAD(P)H (74); oxidoreductase activity, acting on other nitrogenous compounds as donors (19); oxidoreductase activity, acting on a sulfur group of donors (58); oxidoreductase activity, acting on a heme group of donors (8); oxidoreductase activity, acting on diphenols and related substances as donors (6); oxidoreductase activity, acting on peroxide as acceptor (56); oxidoreductase activity, acting on single donors with incorporation of molecular oxygen (27); oxidoreductase activity, acting on paired donors, with incorporation or reduction of molecular oxygen (243); oxidoreductase activity, acting on superoxide radicals as acceptor (5); oxidoreductase activity, acting on metal ions (23); oxidoreductase activity, acting on CH or CH2 groups (25); oxidoreductase activity, acting on iron-sulfur proteins as donors (2); oxidoreductase activity, acting on the aldehyde or oxo group of donors (61); oxidoreductase activity, acting on phosphorus or arsenic in donors (2); selenate reductase activity (1); oxidoreductase activity, acting on X-H and Y-H to form an X-Y bond (4); dioxygenase activity (93); transmembrane monodehydroascorbate reductase activity (3)
